Set: TG(18:0/20:5(5Z,8Z,11Z,14Z,17Z)/24:1(15Z))
Species: Homo sapiens
Database: Harmonizome dataset HMDB Metabolites of Enzymes
Link: http://www.hmdb.ca/metabolites/HMDB45381
Set type: metabolite
Association: protein-metabolite associations by manual literature curation
Measurement: association by literature curation

Genes (34):
APOA1, APOA4, APOA5, APOB, APOC3, APOE, CD36, CEL, CES1, CETP, CPT1A, CPT1B, CPT2, DGAT1, DGAT2, LIPA, LIPC, LIPE, LIPF, LIPG, LPL, MGLL, MOGAT1, MOGAT2, MOGAT3,
MTTP, P4HB, PLB1, PNLIP, PNLIPRP1, PNLIPRP2, PNPLA3, PNPLA4, SLC27A1
